# regulation of SNARE complex assembly

Organism: Xenopus tropicalis
Source: Gene Ontology annotations
Aspect: biological process
Evidence codes: IEA electronic annotation; ISS sequence or structural similarity

Any process that modulates the frequency, rate or extent of assembly of the SNARE complex. The SNARE complex is a protein complex involved in membrane fusion; a stable ternary complex consisting of a four-helix bundle, usually formed from one R-SNARE and three Q-SNAREs with an ionic layer sandwiched between hydrophobic layers.

Genes annotated directly (2):
- stxbp6 (syntaxin binding protein 6): acts upstream of or within, IEA
- septin8 (septin 8): acts upstream of or within, ISS

Identifier: GO:0035542
Parent terms: is a regulation of protein-containing complex assembly
Regulates: regulates SNARE complex assembly
